Phenotype: nuclear membrane morphology variant
Species: Caenorhabditis elegans
Database: WormBase phenotype annotations
Description: Any variation in the structure, form or composition of the membrane-bounded organelle of eukaryotic cells in which chromosomes are housed and replicated, compared to control.
Identifier: WBPhenotype:0001877
Parent terms: is a nuclear envelope organization variant

Genes whose perturbation gives this phenotype (2):
- lpin-1 (LNS2/PITP domain-containing protein): (RNAi) WBPaper00033438
- bec-1 (Beclin homolog): (RNAi) WBPaper00026705
